regulation of centrosome duplication
Mus musculus, Gene Ontology annotations

Any process that modulates the frequency, rate or extent of centrosome duplication. Centrosome duplication is the replication of a centrosome, a structure comprised of a pair of centrioles and peri-centriolar material from which a microtubule spindle apparatus is organized.

Identifier: GO:0010824
Parent terms: is a regulation of centrosome cycle
Regulates: regulates centrosome duplication
Child terms with annotated genes: positive regulation of centrosome duplication (6); negative regulation of centrosome duplication (12); regulation of centriole replication (25)
Aspect: biological process
Evidence codes: IBA biological aspect of ancestor; IEA electronic annotation; IMP mutant phenotype; ISO sequence orthology; ISS sequence or structural similarity

Genes annotated directly (7):
- Cep120 (centrosomal protein 120): involved in, IEA
- Cep131 (centrosomal protein 131): involved in, ISS; ISO
- Chmp3 (charged multivesicular body protein 3): involved in, IEA
- Chordc1 (cysteine and histidine rich domain containing 1): involved in, IMP PMID:20230755
- Npm1 (nucleophosmin 1): acts upstream of or within, IMP (regulates centrosome duplication) PMID:16007073 | involved in, IBA
- Pdcd6ip (programmed cell death 6 interacting protein): involved in, ISO
- Xpo1 (exportin 1): acts upstream of or within, IMP (regulates centrosome duplication) PMID:16297385

Genes annotated directly: involved in, IEA; ISO (8):
- Chmp1a (charged multivesicular body protein 1A)
- Chmp1b (charged multivesicular body protein 1B)
- Chmp2a (charged multivesicular body protein 2A)
- Chmp2b (charged multivesicular body protein 2B)
- Chmp4c (charged multivesicular body protein 4C)
- Chmp5 (charged multivesicular body protein 5)
- Pkhd1 (polycystic kidney and hepatic disease 1)
- Vps4b (vacuolar protein sorting 4B)

Genes annotated directly: involved in, ISS; IEA; ISO (5):
- Nat10 (N-acetyltransferase 10)
- Sirt1 (sirtuin 1)
- Fbxw5 (F-box and WD-40 domain protein 5)
- Xrcc3 (X-ray repair complementing 3)
- Gen1 (GEN1, Holliday junction 5' flap endonuclease)

Further genes annotated to more specific terms (30):
- Spice1 (spindle and centriole associated protein 1)
- Rock2 (Rho-associated coiled-coil containing protein kinase 2)
- Stil (Scl/Tal1 interrupting locus)
- Nup62 (nucleoporin 62)
- Cdk5rap2 (CDK5 regulatory subunit associated protein 2)
- Azin1 (antizyme inhibitor 1)
- Kifc1 (kinesin family member C1)
- Ppp1r35 (protein phosphatase 1, regulatory subunit 35)
- Poc1b (POC1 centriolar protein B)
- Cenatac (centrosomal AT-AC splicing factor)
- Cpap (centrosome assembly and centriole elongation protein)
- Cep295nl (CEP295 N-terminal like)
- Saxo6 (stabilizer of axonemal microtubules 6)
- Rbm14 (RNA binding motif protein 14)
- Trim37 (tripartite motif-containing 37)
- Sass6 (SAS-6 centriolar assembly protein)
- Alms1 (ALMS1, centrosome and basal body associated)
- Tmem67 (transmembrane protein 67)
- D7Ertd443e (DNA segment, Chr 7, ERATO Doi 443, expressed)
- Plk2 (polo like kinase 2)
- Cep76 (centrosomal protein 76)
- Kat2b (K(lysine) acetyltransferase 2B)
- Ccdc15 (coiled-coil domain containing 15)
- Cep192 (centrosomal protein 192)
- Plk4 (polo like kinase 4)
- Cep295 (centrosomal protein 295)
- Ccnf (cyclin F)
- Kat2a (K(lysine) acetyltransferase 2A)
- Nubp1 (nucleotide binding protein 1)
- Poc1a (POC1 centriolar protein A)
